# antisocial personality disorder

Organism: Xenopus laevis
Source: Alliance of Genome Resources disease annotations
Evidence codes: IEA electronic annotation

A personality disorder that involves a pervasive pattern of disregard for, and violation of, the rights of others that begins in childhood or early adolescence and continues into adulthood.

Associated genes (4):
- drd4.L (dopamine receptor D4 L homeolog): implicated via orthology, IEA based on DRD4 (Hsa)
- drd4.S (dopamine receptor D4 S homeolog): implicated via orthology, IEA based on DRD4 (Hsa)
- htr1b.L (5-hydroxytryptamine (serotonin) receptor 1B, G protein-coupled L homeolog): implicated via orthology, IEA based on HTR1B (Hsa)
- htr1b.S (5-hydroxytryptamine (serotonin) receptor 1B, G protein-coupled S homeolog): implicated via orthology, IEA based on HTR1B (Hsa)

Identifier: DOID:10939
Synonyms: antisocial behavior; Antisocial Behavior Following Childhood Maltreatment, Susceptibility To; Antisocial Personalities; Antisocial Personality; Antisocial Personality Disorders; asocial personality
Parent terms: is a personality disorder
